congenital myopathy 28
Drosophila melanogaster, Alliance of Genome Resources disease annotations

A congenital myopathy characterized by exercise intolerance and early fatigue that has material basis in homozygous or compound heterozygous mutation in the 3-hydroxy-3-methylglutaryl-CoA synthase 1 gene on chromosome 5p12.

Identifier: DOID:0061259
Synonyms: congenital myopathy 28 with rigid spine
Parent terms: is a autosomal recessive disease; is a congenital myopathy
Evidence codes: IEA electronic annotation

Associated genes (1):
- Hmgs (HMG Coenzyme A synthase): implicated via orthology, IEA based on HMGCS1 (Hsa)
